Organism: Homo sapiens
Source: Enrichr library CellMarker Augmented 2021
Set type: marker genes of a cell type
Resource: http://biocc.hrbmu.edu.cn/CellMarker/

Genes (98):
ACAP1, AOAH, ARHGAP15, ARHGAP25, ARHGAP30, ARHGAP9, BIN2, C11orf21, C16orf54, CD2, CD244, CD28, CD300A, CD37, CD3E, CD3G, CD48, CD52, CD53, CD6, CD84, CD96, CEACAM21, CLEC2D, CYTH4,
CYTIP, DOCK8, DOK2, DPEP2, EVI2B, FCRL3, GBP5, GIMAP1, GIMAP2, GMFG, GPR132, GPR174, GPR18, GPR183, GPR65, GVINP1, HCLS1, IKZF1, IKZF3, IL10RA, IL12RB1, IL16, IL2RG, ITGAL, ITK,
JAML, KLHL6, LAIR1, LAPTM5, LAX1, LCP2, LY9, MYO1F, MYO1G, NCF1, NCF4, NCKAP1L, NKG7, NLRC3, P2RY10, P2RY8, PARVG, PATL2, PIK3CG, PIK3R5, PLEK, PSTPIP1, PTPN22, PTPN7, PTPRC,
PYHIN1, RASAL3, RCSD1, RHOH, S1PR4, SAMSN1, SASH3, SELL, SLA, SLAMF1, SLAMF6, SNX20, SPN, TAGAP, TBC1D10C, TIPE2, TMC8, TNFSF8, TRAF3IP3, VAV1, WAS, ZBP1, ZC3H12D

Gene set: Leukocyte:Peripheral Blood
